tRNA 3'-terminal CCA addition
Bos taurus, Gene Ontology annotations

Post-transcriptional addition of the terminal 3' CCA sequence to a tRNA which does not encode this sequence within the primary transcript. CCA addition proceeds by the sequential addition of CTP, CTP, and then ATP to the 3' end of the tRNA, yielding a diphosphate with each nucleotide addition.

Identifier: GO:0001680
Parent terms: is a tRNA 3'-end processing
Aspect: biological process
Evidence codes: IEA electronic annotation

Genes annotated directly (3):
- TRNT1 (tRNA nucleotidyl transferase 1): involved in, IEA
- TRMT10C (tRNA methyltransferase 10C, mitochondrial RNase P subunit): involved in, IEA
- HSD17B10 (hydroxysteroid 17-beta dehydrogenase 10): involved in, IEA
